Set: cell-cell adhesion mediator activity
Species: Homo sapiens
Database: Harmonizome dataset GO Molecular Function Annotations 2023
Description: Any protein binding that is involved in cell-cell adhesion. (Gene Ontology, GO_0098632)
Link: http://amigo.geneontology.org/amigo/term/GO:0098632
Set type: molecular function
Association: gene-molecular function associations from curated gene annotations
Measurement: association by literature curation

Genes (44):
BAIAP2 CD200 S100A11 CNN3 KRT18 IGSF9 ANXA2 CNTN6 CDC42EP1 CNTN2 BAIAP2L1 PAK4 ANXA1 PLXNB3 EPCAM PDLIM1 PKP3 CNTN4 LRRC4C IZUMO1 JAM3 DSCAML1 DSCAM PALLD NTNG1
TMOD3 CD47 STXBP6 NEXN TRIM29 ROBO3 ESAM PDLIM5 SIRPA NFASC PPP1CA CLSTN3 MYPN RAB10 CNTN1 EMB ROBO4 NRCAM CNTN5
